Gene set: import
Species: Homo sapiens
Database: Harmonizome dataset Phosphosite Textmining Biological Term Annotations
Set type: biological term
Association: protein-biological term associations by occurrence of biological term in abstracts of publications describing phosphosite on protein
Measurement: association by text-mining

Genes (104):
SGK1 GSK3B RELB CAD JUN LAMTOR5 CACYBP FOXO4 KLC2 PRKCI PRKAA1 EWSR1 STAT3 ERF LIMK2 RELA IFI16 IKBKB DAPK3 KPNA2 CYP2E1 PTHLH NFKBIA YWHAB MAPKAPK2
NFATC3 HMGN1 CTNNB1 DCLRE1C CDC25C H2AX MAP2K4 DAG1 H3C1 FOS MAPK8 TNP2 STK4 CAV2 LMNB2 HDAC5 XPA ALOX5 AKT1 MAPK3 DBNL AHR NFATC1 ISCU RPS6KB1
ABL1 CDKN1B PSMA2 HCN2 SFN MAPK14 SET NOS1 PRKCZ MLXIPL FAF1 PPARG EPAS1 MAPK1 PPP1R14A STK11 APC MDM4 CRYAB VCP TERT CIITA NFE2L2 CCNB1 CCND1
SAMD4B APTX HIF1A EGFR PRKCD REEP4 CHUK LASP1 HDAC4 STIP1 MFF STAR PLK1 KSR1 NR3C1 GSTA4 USP7 HDAC9 THRA STAT1 XPO1 PTK2B MAPT DDI2 UBA1
FOXG1 ANP32B NDUFS4 PTEN
